Organism: Homo sapiens
Source: Harmonizome dataset NURSA Protein Complexes
Set type: protein complex
Association: protein-protein complex associations by identification of protein in complex recovered using IP-MS
Measurement: protein complex by immuno-precipitation followed by mass spectrometry

Genes (37):
- ACLY (ATP citrate lyase)
- ACTA2 (actin alpha 2, smooth muscle)
- ACTG1 (actin gamma 1)
- ANLN (anillin, actin binding protein)
- DDX5 (DEAD-box helicase 5)
- DNM2 (dynamin 2)
- DYNC1H1 (dynein cytoplasmic 1 heavy chain 1)
- FLNA (filamin A)
- GTF2I (general transcription factor IIi)
- HCFC1 (host cell factor C1)
- HNRNPC (heterogeneous nuclear ribonucleoprotein C)
- HNRNPK (heterogeneous nuclear ribonucleoprotein K)
- HNRNPM (heterogeneous nuclear ribonucleoprotein M)
- HNRNPU (heterogeneous nuclear ribonucleoprotein U)
- HSP90AA1 (heat shock protein 90 alpha family class A member 1)
- HSPA1B (heat shock protein family A (Hsp70) member 1B)
- HSPA1L (heat shock protein family A (Hsp70) member 1 like)
- HSPA5 (heat shock protein family A (Hsp70) member 5)
- HSPA8 (heat shock protein family A (Hsp70) member 8)
- HSPA9 (heat shock protein family A (Hsp70) member 9)
- HSPB1 (heat shock protein family B (small) member 1)
- INF2 (inverted formin 2)
- LMNA (lamin A/C)
- MARS1 (methionyl-tRNA synthetase 1)
- MEF2A (myocyte enhancer factor 2A)
- NUMA1 (nuclear mitotic apparatus protein 1)
- PUF60 (poly(U) binding splicing factor 60)
- RBMXL1 (RBMX like 1)
- RIF1 (replication timing regulatory factor 1)
- RPLP0 (ribosomal protein lateral stalk subunit P0)
- RPS3 (ribosomal protein S3)
- SFPQ (splicing factor proline and glutamine rich)
- SMC1A (structural maintenance of chromosomes 1A)
- SRA1 (steroid receptor RNA activator 1)
- TPR (translocated promoter region, nuclear basket protein)
- TRIM28 (tripartite motif containing 28)
- UBA52 (ubiquitin A-52 residue ribosomal protein fusion product 1)

Gene list: BL2734 (SRA1)
